Organism: Homo sapiens
Source: ChEA3 tissue library, circulatory
Content: genes co-expressed with the factor in samples of this tissue

Co-expressed genes (300):
CAMTA2, MED25, ZDHHC8, CSNK1D, VPS9D1, TMEM259, SPPL2B, MAP3K10, FHIP2B, MED15, WIZ, GRN, FAM234A, SCAF1, PLD3, MAPK7, MYPOP, NAA60, ZBTB45, INF2, SCAMP4, SGSH, PCGF2, PPP1R12C, TBKBP1,
MINK1, GRINA, SPHK2, BAHD1, MARK4, SCNN1D, ZNF865, KAT2A, SEMA4G, GAA, TEPSIN, ATP6AP1, COASY, MAN2B1, WBP2, NDOR1, MAP2K7, LRCH4, RAB5C, HDAC10, CEL, EVI5L, SH2B1, NLGN2, SLC9A1,
NECTIN2, LRFN3, NCKAP5L, RAI1, MEN1, ZNF580, SUFU, TAB1, PRKCSH, THAP8, CLCN7, ZNF444, ARHGDIA, ZMIZ2, TOLLIP, TNFSF12, ZNF513, CLPTM1, EPN1, TSC22D4, SRC, TMEM143, NAPA, RHBDF1, GPR137,
ENTREP3, SPATA20, MOSPD3, TBC1D17, TMEM240, TBC1D10B, ZDHHC1, TMEM256-PLSCR3, SIN3B, TMEM115, USP21, ZNF768, SYMPK, CYSRT1, SPATC1L, METTL25B, PIGZ, SHISA4, TRIP6, RFNG, RHBDD3, DUSP8P5, SLC38A12, SAXO4, CBARP,
C11orf68, PGAP6, BCORL1, MIER2, DNAJC30, ZNF524, NUCB1, DPP7, ATP6V0C, PPP6R1, NAGLU, SHKBP1, PGLS, MAP7D1, SH3GL1, PNPLA2, CNOT3, SPNS1, SHARPIN, MCOLN1, TUBG2, ARSA, USP20, ZNF692, CCDC92,
ZBTB7B, TMEM94, FBXW9, HPS1, GIPC1, G6PC3, AC112497.1, PAK4, UBALD1, OCEL1, CARM1, ZGLP1, TESK1, MGRN1, HSF1, MED16, ANAPC2, FRS3, TICAM1, ZNF512B, ZNF319, PRR14, RP11-274B21.3, PANX2, ARL8A,
R3HDM4, SDF4, HDAC7, WDR24, FAM53A, ABHD8, CLDN15, RNPEPL1, CHMP6, ATG2A, ZER1, HSD17B1, CHST14, ZNF653, TRIM62, NKIRAS2, ASMTL, ARHGAP23, ZNF628, CTXN1, CFAP184, NAT14, SAMD10, AP5Z1, NPDC1,
UCN, ATP13A1, SLC39A13, MMP25, PCNX3, ACBD4, HCG4P3, RNF208, FAAP100, PRCC, TMEM184B, ULK1, RGS11, ZYX, SAMD14, MPND, RAB1B, DNAJC4, PSKH1, INPP5E, GLI4, CCDC61, GSK3A, DAGLA, CYB5R3,
KCTD13, PRR12, MBOAT7, NACAD, ZNF575, TMEM150A, LRP10, PCSK4, LRRC75B, ENGASE, PDLIM7, GORASP1, CACNB1, CPTP, GGA3, SLC26A11, MAP1S, GPR108, DCAF15, FBXO10, RAB11B, SLC9A5, GGN, MICALL1, FIZ1,
TMEM175, SSH3, PHETA1, TBC1D13, CCDC183, CTC-281F24.5, POLL, STARD3, RAPGEFL1, SLC33A2, RP11-274B21.4, SIRT6, ATN1, BCKDK, ADAMTS13, LZTS2, GNB3, RRAS, BORCS8-MEF2B, ABCD1, CTDNEP1, IDUA, WDTC1, PXN, ATF6B,
HSD17B1P1, ABCG4, TMEM161A, SNRNP70, KMT2B, TMCC2, INCA1, KLC2, DXO, ANO8, CCDC154, ZFP41, NME4, CCDC97, PDK2, RNF167, RP11-5A19.5, CSK, CERS1, ZFTRAF1, CCDC106, ATG9A, TMEM129, MAP2K2, BAX,
MGAT4B, SCAMP2, PHC1P1, TPRN, SLC45A1, HGS, IQSEC2, LRSAM1, ZNF579, SGTA, SORBS3, CLSTN3, RARA, XKR8, FASTK, C17orf100, ZNF446, PYCR2, RELA, GTF2H4, PRRC2A, SLC38A10, GDPD3, AC005077.14, PLOD3

Transcription factor: CC2D1A (coiled-coil and C2 domain containing 1A)
